# Peptidase M16 domain

Organism: Homo sapiens
Source: Harmonizome dataset InterPro Predicted Protein Domain Annotations
Set type: protein domain
Association: protein-protein domain associations by sequence similarity to domain signatures
Measurement: association by computational motif search

Genes (7):
- UQCRC2 (ubiquinol-cytochrome c reductase core protein 2)
- UQCRC1 (ubiquinol-cytochrome c reductase core protein 1)
- IDE (insulin degrading enzyme)
- NRDC (nardilysin convertase)
- PMPCA (peptidase, mitochondrial processing subunit alpha)
- PMPCB (peptidase, mitochondrial processing subunit beta)
- PITRM1 (pitrilysin metallopeptidase 1)

Link: https://www.ebi.ac.uk/interpro/entry/IPR011237
